Organism: Caenorhabditis elegans
Source: Alliance of Genome Resources disease annotations
Evidence codes: IEA electronic annotation

Associated genes (1):
- pyc-1: implicated via orthology, IEA based on PC (Hsa)

Disease: pyruvate carboxylase deficiency disease
A carbohydrate metabolic disorder that is characterized by deficiency of pyruvate carboxylase causing decreased utilization of carbohydrates and toxic accumulation of lactic acid, possibly has symptom periodic lactate elevations, gastrointestinal upset, neonatal onset of metabolic acidosis, failure to thrive, developmental delay, seizures, death, and has material basis in autosomal recessive inheritance of mutation in the PC gene, which encodes pyruvate carboxylase, a critical protein in the citric acid cycle and in gluconeogenesis.
Identifier: DOID:3651
Synonyms: ataxia with lactic acidosis 2; ataxia with lactic acidosis II; deficiency of pyruvic carboxylase; PC deficiency; PC-RELATED CONDITION; pyruvate carboxylase deficiency
Parent terms: is a carbohydrate metabolic disorder; is a mitochondrial metabolism disease; is a Pyruvate Metabolism, Inborn Errors; is a Metabolic Brain Diseases, Inborn
